Disease: Hypergammaglobulinemia
Species: Xenopus tropicalis
Database: Alliance of Genome Resources disease annotations
Description: An excess of GAMMA-GLOBULINS in the serum due to chronic infections or PARAPROTEINEMIAS.
Identifier: DOID:9005358
Synonyms: Hypergammaglobulinemia; Hypergammaglobulinemias; Hyperimmunoglobulinemia; Hyperimmunoglobulinemias
Parent terms: is a blood protein disease; is a Signs and Symptoms; is a Immunoproliferative Disorders
Child terms with annotated genes: mevalonic aciduria (5); immunodeficiency with hyper-IgM type 2 (1); immunodeficiency with hyper IgM type 5 (1); monoclonal gammopathy of uncertain significance (3)
Evidence codes: IEA electronic annotation

Associated genes (2):
- cd40 (CD40 molecule, TNF receptor superfamily member 5): implicated via orthology, IEA based on CD40 (Hsa)
- aicda (activation-induced cytidine deaminase): implicated via orthology, IEA based on AICDA (Hsa)

Further genes annotated to more specific terms (9):
- apcs.2 (amyloid P component, serum, gene 2)
- apcs.3 (amyloid P component, serum gene 1)
- crp.1 (C-reactive protein, pentraxin-related, gene 1)
- crp.2 (C-reactive protein, pentraxin-related, gene 2)
- ctla4 (cytotoxic T-lymphocyte associated protein 4)
- myd88 (myeloid differentiation primary response 88)
- nefh (neurofilament heavy chain)
- tnf (tumor necrosis factor)
- ung (uracil DNA glycosylase)
